# hereditary mixed polyposis syndrome

Organism: Homo sapiens
Source: Rat Genome Database disease ontology annotations
Evidence codes: IAGP association of genotype and phenotype

An intestinal disease characterized by a mixture of hyperplastic, atypical juvenile and adenomatous polyps that are associated with an increased risk of developing colorectal cancer when untreated.

Genes annotated directly (1):
- GREM1 (gremlin 1, DAN family BMP antagonist): IAGP from ClinVar; IAGP from ClinVar PMID:25741868

Further genes annotated to more specific terms (4):
BMPR1A, BRCA1, BRCA2, CTNNA1

Identifier: DOID:0111684
Synonyms: HMPS
Parent terms: is a familial adenomatous polyposis
Child terms with annotated genes: hereditary mixed polyposis syndrome 1 (3); hereditary mixed polyposis syndrome 2 (1)
